# Genetic predisposition to Whipple disease due to IRF4 haploinsufficiency

Organism: Homo sapiens
Source: Orphanet rare diseases and associated genes

Associated genes (1):
- IRF4 (interferon regulatory factor 4): disease-causing germline mutation(s), PMID:29537367 PMID:36917008

Identifier: ORPHA:726479
Parent terms: is a Genetic susceptibility to infections due to particular pathogens
